DisGeNET Gene-Disease Associations
Organism: Homo sapiens
Source: Harmonizome
Gene-disease associations sourced from curated repositories, GWAS catalogues, animal models and the scientific literature

GLO1, RANBP2 (Polyneuritis)
SRC (Colon Cancer; A colorectal cancer that is located_in the colon. (Human Disease Ontology, DOID_219))
CMAS, JAK2, SMUG1, SOCS1 (Mediastinal Lymphoma)
ANO3 (Pyramidal Dysarthria)
OGA (Infantile Gm 2 Gangliosidosis)
CD34 (Soft Tissue Tumor Of Uncertain Differentiation)
KCNA1, PRRT2 (Focal Sensory Seizure)
GNAQ, KRIT1 (Cutaneous Vascular Malformation)
SHOX (Shox-Related Short Stature)
MECR, SLC19A3, VAC14 (Craniofacial Dystonia)
HNF1B, MUC16, PKHD1 (Multiple Cysts)
CAT (Mitral Valve Endocarditis)
RPIA (Ribose 5-Phosphate Isomerase Deficiency)
GJB2 (Abnormality Of Corneal Stroma; An abnormality of the stroma of cornea, also known as the substantia propria of cornea. (Human Phenotype Ontology, HP_0011492))
CHAT, SLC5A7 (Familial Infantile Myasthenia)
PTEN (Dysplastic Gangliocytoma Of Cerebellum (Lhermitte-Duclos))
HLA-DRB1, IL13, RBM45, TNF (Actinic Prurigo)
LRP1 (Atrophoderma Vermiculatum)
PADI3 (Central Centrifugal Cicatricial Alopecia)
CPT2, LBR (Hepatic Calcification; The presence of abnormal calcium deposition in the liver. (Human Phenotype Ontology, HP_0006559))
ARSD (Congenital Atresia Of Large Intestine)
SLC6A3 (Childhood Depression)
KIT (Nonpigmented Nevus)
NSD1 (5Q35 Microduplication Syndrome)
CD46, IL1B, KITLG, PLA2G7, TNF (Subcutaneous Infection)
EPO, PNPLA6, SCP2 (Polyneuropathy, Critical Illness)
FMR1, NR5A1 (Gonadal Agenesis)
MAP3K8, SULT1E1 (Rieger Syndrome 2 (Disorder))
ATP1A1, CACNA1D, KCNJ5, REN (Endocrine Hypertension)
MC4R, SLC2A1, SLCO4C1, TBC1D1 (Familial Obesity)
